Organism: Homo sapiens
Source: miEAA, miRPathDB GO Biological process mature

microRNAs (21):
hsa-miR-29b-3p, hsa-miR-585-3p, hsa-miR-200b-3p, hsa-miR-9-3p, hsa-miR-146a-5p, hsa-miR-200c-3p, hsa-miR-199a-5p, hsa-miR-34a-5p, hsa-miR-1-3p, hsa-miR-663a, hsa-miR-200a-3p, hsa-miR-29a-3p, hsa-miR-21-5p, hsa-miR-140-5p, hsa-miR-6826-5p, hsa-miR-205-5p, hsa-miR-574-3p, hsa-miR-203a-3p, hsa-miR-125b-5p, hsa-miR-22-3p, hsa-miR-145-5p

microRNA set: regulation of ERK1 and ERK2 cascade
